# bronchiectasis

Organism: Xenopus tropicalis
Source: Alliance of Genome Resources disease annotations
Evidence codes: IEA electronic annotation

A bronchial disease that is a chronic inflammatory condition of one or more bronchi or bronchioles marked by dilatation and loss of elasticity of the walls resulting from damage to the airway wall leading to the formation of small sacs on the bronchial wall and impairment of cilia mobility in the lung. Inflammation of the bronchial wall increases mucus secretion which serves as a breeding ground for bacteria. Bronchiectasis is caused by repeated respiratory infections, immune deficiency disorders, hereditary disorders (cystic fibrosis or primary ciliary dyskinesia), mechanical factors (inhaled object or a lung tumor) or inhaling toxic substances.

Associated genes (9):
- cftr (cystic fibrosis transmembrane conductance regulator): implicated via orthology, IEA based on CFTR (Hsa)
- gc (group-specific component (vitamin D binding protein)): implicated via orthology, IEA based on GC (Hsa)
- il1b (interleukin 1 beta): marker via orthology, IEA based on IL1B (Hsa)
- LOC105946938 (interleukin-1 beta-like): marker via orthology, IEA based on IL1B (Hsa)
- mbl2 (mannose binding lectin 2): marker via orthology, IEA based on MBL2 (Hsa)
- mmp9.2 (matrix metallopeptidase 9 gene 2): marker via orthology, IEA based on MMP9 (Hsa)
- tap1 (transporter 1, ATP-binding cassette, sub-family B (MDR/TAP)): implicated via orthology, IEA based on TAP1 (Hsa)
- tnf (tumor necrosis factor): marker via orthology, IEA based on TNF (Hsa)
- wfdc2 (WAP four-disulfide core domain 2): implicated via orthology, IEA based on WFDC2 (Hsa)

Further genes annotated to more specific terms (17):
- ap1b1 (adaptor related protein complex 1 subunit beta 1)
- ccdc39 (coiled-coil domain 39 molecular ruler complex subunit)
- ciroz (ciliated left-right organizer protein containing ZP-N domains)
- daw1 (dynein assembly factor with WDR repeat domains 1)
- dnaaf3 (dynein, axonemal, assembly factor 3)
- dnah11 (dynein axonemal heavy chain 11)
- dnah5 (dynein axonemal heavy chain 5)
- dnai1 (dynein, axonemal, intermediate chain 1)
- dnai2 (dynein axonemal intermediate chain 2)
- drc1 (dynein regulatory complex subunit 1)
- foxj1 (forkhead box J1)
- odad2 (outer dynein arm docking complex subunit 2)
- odad3 (outer dynein arm docking complex subunit 3)
- scnn1a (sodium channel, non voltage gated 1 alpha subunit)
- scnn1b (sodium channel, non voltage gated 1 beta subunit)
- scnn1g (sodium channel, non voltage gated 1 gamma subunit)
- slit2 (slit guidance ligand 2)

Identifier: DOID:9563
Synonyms: bronchiectases; Polynesian bronchiectasis
Parent terms: is a bronchial disease
Child terms with annotated genes: Kartagener syndrome (15); bronchiectasis 1 (2); bronchiectasis 2 (1); bronchiectasis 3 (1)
